# PMC10311050-mmc2.pdf-41-NEUROD4 NEUROD4

Organism: Homo sapiens
Source: Enrichr library Rummagene transcription factors
Set type: gene sets mined from supplementary tables of open-access papers
Resource: https://rummagene.com/

Genes (81):
KIAA1958, AGER, PTPRC, KCND2, PLXNA2, MAGI3, ARL4C, PRDM14, GDF6, CTIF, DCLK2, SPEG, SYN3, LBR, ETAA1, STMN4, BOD1L2, AKAP6, PRAG1, CLIP4, RYBP, KIAA0040, PCDH1, KCNAB2, TEAD1,
HS3ST2, TLX3, MCTP1, PDE4B, VPS13D, LIMS1, AQP1, BOD1, MAML3, HDGFL1, SV2C, NDRG1, CTNNBL1, RIMS2, ZFAND3, SEZ6L, SHQ1, DGKB, CSMD1, ITGA1, TWIST1, DUSP4, TMEM196, KICS2, NFIB,
SRCIN1, ATP1B1, DDIT4, SPOCK1, LIN28B, LPAR1, PKIA, YIPF5, TRIM2, ANKRD46, SYNGAP1, PDGFRB, ADGRB2, ACVRL1, HPGDS, GALNT2, TCF4, TULP4, PRSS12, DPYS, GHRH, MFAP4, SRRM3, NEK1, SEMA6D,
NCAM2, MAP3K14, ZBTB18, SEMA4B, GFRA1, C1D

Study: PMC10311050
